Factor: STAT4 (signal transducer and activator of transcription 4)
Organism: Homo sapiens
Source: GTRD 20.06 (part 1 of 3)
Method: at least one ChIP-seq meta-cluster of the factor in the promoter, -1000 to +100 bp from the transcription start site

Bound genes (7281):
POT1, MAP2K3, CDC73, MAPK3, BRCA1, ZNF283, MMACHC, RGS19, CYTH2, SNORD45C, THAP2, MCM2, GALNT4, EIF3A, ENSG00000229291, AC009159.1, YIPF1, DNAAF2, LYPD3, RELB, KIAA2013, ZMAT4, GNPNAT1, MIR100HG, AC135048.2,
FAS, DYNC2H1, ATP2B3, LINC01356, KCMF1, MAN1A1, PTPRF, LYSMD4, FHIT, PACRG, PARP10, ENSG00000248121, RN7SKP167, CROCCP2, SLC44A1, SLC38A2, VANGL1, MT-TI, ZNF385D, PPP1R8, ADAMTS7, ACBD5, DNAJA3, HGSNAT, AC113189.1,
ZFP36L1, FAM167A, LINC02731, ENSG00000124224, SPRING1, AQP1, ANKRD23, ENSG00000220412, LINC02889, AP001999.1, ZNF398, RNA5SP147, ZNF569, VPS39, AC245014.3, WSB2, RBM23, CREBBP, ENSG00000231207, TM2D2, BIRC3, NDUFA5, GPM6A, AC011747.2, BCAS3,
RNU1-75P, ZNF747, SIDT1, ING3, PPT2-EGFL8, SNX17, ENSG00000227175, PRPSAP1, GRAP2, TAPBPL, CELF5, ELMOD1, TRUB2, TNFRSF18, TKFC, ENSG00000224066, SELENOH, LINC01891, TEX101, ZNF562, KHSRP, TMEM52, NISCH, PLEKHG3, SMAD2,
AP003419.3, NARF-AS2, CNOT4, COX20, USP37, ENSG00000249209, TXLNB, SH2D6, ENSG00000273184, SDCCAG8, PCYT1A, HTR3E-AS1, ENSG00000231467, GNAI1, CASP9, LOC124904880, MB, RPSAP36, KHDC1, GLE1, ENSG00000259347, ENSG00000203761, PXDN, RBMS3, BBS7-DT,
LTBP4, GTPBP8, DCAKD, LGALS8, UBQLN1-AS1, CEMIP, PSMG2, GLUD1P3, RAC1P9, SLC6A20, GPRASP1, TRBV27, PRNP, HEXA, ATP6V0E2-AS1, HMGN4, IFT22, ELMOD2, HADHA, ENSG00000235532, CD38, PES1, NPC1, COL4A6, SETD3,
ATP5F1B, AARSD1, PPP5C, SENP5, WWP2, PDK2, NTM, ENSG00000232633, TEX26-AS1, WDR83, AL355490.2, MCL1, OGA, HMGB3, CFAP52, OXNAD1, ST8SIA3, ENSG00000263237, HPSE, LINC02028, CEP162, ZNF253, MRPS7, PDE7B-AS1, TEF,
MIR3666, AC022441.2, CHERP, LNCATV, GIT1, ZNF782, NLGN1, CCDC102A, RSU1, RBKS, RNVU1-17, AC006449.6, TMEM263, AL356441.1, HCG18, CDCA4, GZMOP, CASP7, ARMC5, CBFA2T3, KDM4D, PHKG2, ENSG00000229766, PKN2, COX8A,
ENSG00000267472, PRRC2C, HMGB2, KRT7, RASGRP1, SPHK1, EXOC3, AC005523.1, RTF1, ADGRF3, ZNF436, JARID2-AS1, ERI2, MRPL1, TRAJ7, TRIM23, KTN1, BTG3, LOC124909376, TOP1, LUC7L2, AHNAK, ACTB, TRPM7, MERTK,
AC068196.1, CFAP95-DT, CDK19, RN7SKP169, PPFIA3, ENSG00000268858, MACIR, SUGP1, DIAPH1, ELOA-AS1, CUL4B, WWTR1, KIAA0753, RNF10, LINC00941, TICAM2, ENSG00000258539, ADAR, CERT1, ENSG00000254616, ENSG00000277511, C1QTNF1, KANSL1, AC087623.2, RPL7L1,
ENSG00000254854, LOC100288001, ERCC5, TRIM69, C1orf226, PNPT1, RBL1, SLC1A6, PSMD2, NCOA6, H3C11, MAPKAPK3, MIR4453HG, CPEB2-DT, SPEN, PROS1, RPL13A, STT3B, WHSC1L2P, CCNH, RN7SL832P, SSR2, RPN2, ZSCAN25, PARVG,
ERO1A, GDF5, AIMP1, EIF4EBP2, DRC4, CYB5D1, ENSG00000267140, CAPN8, EXOSC8P1, AC112220.2, LINC00523, EIF4B, LCP1, AC025187.1, SMG7-AS1, ENSG00000259632, PBX4, AC026726.1, ENSG00000235522, RBCK1, SNCA, RPS14P10, CFAP99, ANK2, SMC4,
COXFA4L3, GOLGA4-AS1, AC007250.1, TNFSF4, B3GLCT, LOC100507250, CEP192, CEP85L, MIR365A, ENSG00000277460, NRDC, ELF2, RPL26L1-AS1, PFAS, KIF14, ATAT1, ST6GALNAC1, PSEN1, FAM193B, NOL10, PCDH9, ENSG00000245261, HAX1, GSK3A, TOX4,
HPRT1, ENSG00000236762, CDC23, CIDEB, ERRFI1, PTEN, ZNF510, CAPN3, RETSAT, ARPC4-TTLL3, ENSG00000265451, KCNQ1, LRP12, ARID5A, RNU12, RNU6-121P, LOC124902571, GGNBP2, PTPRR, AC097713.1, USH1G, AC100830.3, PPOX, ZNF775, ENSG00000248761,
COA4, LOC124901990, HSPA8, HCCS, DNAJB1, ADPRS, KRTAP12-4, AC034238.2, CRK, ENSG00000233396, ENSG00000236686, ENSG00000271949, SEPTIN4, AC024575.1, WDR46, ZNF232-AS1, SCYL1, ICAM1, ENSG00000240790, TASL, VTRNA1-1, MVB12A, AC016738.1, N4BP2, ENSG00000247199,
FABP5P3, IZUMO1, ENSG00000227254, ARRDC4, ANKRD13C-DT, LINC01586, RALGPS1, BRI3, QRICH1, WDFY3, LRWD1, SSBP4, CLEC12A, MTHFD2, SLC39A1, SNTB2, DOK3, ENSG00000275017, CAPG, ENSG00000279886, FLRT2-AS1, ABHD12, PAN3, AP2M1, DUSP16,
IFT38, CDCA2, AP005482.2, SEC22C, NDST2, PDIK1L, SMIM14-DT, AC005828.2, UBE2D2, TBC1D8, NACC2, TUBB4B, AQP9, AGGF1, TRIM21, KIF23-AS1, RAB11A, LOC400627, ENSG00000279673, CIAPIN1, SPIN2P1, CENPI, USP10, PDE11A, TXN2,
AC064807.3, ACSL6, NLRP2, DNAJC13, SPN, MCM9, N4BP1, PEX14, AC078795.1, AC098820.3, GUSBP11, JAG2, RIOK2, LTV1, ADGRE1, WNT10B, RAD52, RNF207, ENSG00000261886, ENSG00000259953, FGFBP2, RIIAD1, DLST, CEPT1, SLFN13,
MRPS14, PPIE, OTOF, AC009804.2, CAMKK1, ENSG00000231722, TSC22D1, SKOR2, PROK1, RMND1, MIR23A, EIF4H, THAP7, ZNF865, PRKD1, U47924.2, ENSG00000233684, MAPKAP1, SUSD4, LY75, PRH1, EPRS1, DOLK, IQGAP1, USPL1,
MTRR, SSRP1, MKRN2, PIBF1, ALDH6A1, MASTL, PITPNM3, MIPEPP3, OTOP2, BCL2, ENSG00000280530, AC009163.7, MIR1912, GPT, NUP54, DLGAP4-AS1, WNT5B, ENSG00000231231, PTRH2, STPG2, P4HTM, ENSG00000234983, TCP1, SNORA15, SLC9B1,
ACTA2, CD27, ENSG00000267452, MISFA, NID2, AC009133.4, GZF1, ENPP2, CHRM3-AS2, ACTN1, TMEM115, KRI1, DIMT1, CCT6A, ENSG00000260729, WEE1, ARHGAP35, ABCD2, LINC03008, RN7SL72P, MUSK, ENSG00000217801, AC091212.1, TARM1, BLM,
OLA1, MVP, MDM2, PCBP2, HOMER2, HDAC4, ZNF704, EIF4G2, RBBP5, IGFBP5, CTSA, CHRM2, DDHD2, ENSG00000227028, GLCCI1, RPS6KA1, INPP4A, TXLNGY, HSPA1L, AREG, PDE8A, AC125494.1, ENSG00000166272, HOXC4, AC005540.1,
GOLM2, TMEM38B, BCLAF1, ENSG00000227163, EZH2, LZTFL1, RPS6KB2, RPS27A, ENSG00000224616, LOC124900247, ENSG00000249085, ENSG00000280426, AKT2, SWSAP1, ZBTB7C, TPD52L2, PALB2, DDX23, SFR1, SGTA, NRP1, MEGF8, ENSG00000171570, LRRC71, INTS3,
ENSG00000265261, TREM1, MIR7152, JMJD1C, CMPK2, ENSG00000279775, ENSG00000151067, DAW1, NUDT17, NOL8, LARP1, ENSG00000258469, SRSF10, TDRD3, STAG1-DT, ENSG00000262962, IFRD1, TMEM190, LINC01730, TMX4, NUTM1, ENSG00000141858, ENSG00000272438, EPB41L5, LUC7L3,
PALD1, GSTA4, CLDN14-AS1, TADA1, HLA-E, ENSG00000275312, AGPS, ENSG00000249357, MCF2L2, CHIAP2, INTS10, ZC3H12D, TRBV13, UNC13D, KRTAP16-1, TBPL1, ENSG00000188185, RUFY1, RBM6, PCED1B, ERGIC1, NKD1, MTUS1-DT, TRPT1, SUSD2,
PLAA, NDUFA3, AHSA1, RAB35, ZSCAN12, ATP6V0A1, BIRC5, SLC38A4-AS1, CDK5, CIC, RMI1, LIMD2, RBM15, NSMCE3, ZNF174, EDEM3, AC009495.3, ENSG00000258999, TIMM13, RCOR1, ESCO1, SSH2, BEST1, ETFBKMT, ARHGAP22,
NCBP2AS2, TMEM62, LOC127814295, RC3H1, ABHD8, NUP62, POLD3, LRRC49, IL10, FAM120C, ENSG00000236993, NIPSNAP1, ZNHIT2, ENTREP2, ZNF383, INCA1, CDC37, PAXBP1, ABCA11P, NDUFB8, YWHAH, KDM5C, MT-TE, GDF3, ZEB1-AS1,
RASSF4, BAG1, ENSG00000234773, RNF220, COQ4, RPL35P5, HCG25, RN7SL172P, GAB1, HEBP2, MARCHF7, IL5, SLC50A1, ZZEF1, ZNF699, RGS9, CEP120, HMMR, CIRBP, LIAT1, LINC02265, BABAM2, ZNF16, ENSG00000256077, RECQL,
C12orf42, L3MBTL2, ETNK1-DT, LINC01201, TMCO6, LINC03033, ZNF605, PEDS1-UBE2V1, LINC01392, GMCL1P2, ENSG00000280064, CYP2F1, IFT140, CGN, CFAP210, ZNF879, SP4, RPS2, AC133540.1, PTGER4, BACC1, GSS, FRMD4B, ATP10A, CPVL,
VPS26C, SEMA6D, CASP3, AC012507.3, BRIX1, ENSG00000276991, WDR25, COXFA4, NCDN, TTC39C, EXOC2, SUCLG2, NTHL1, TMEM144, KHDRBS1, AGER, FAM13A, AC009961.1, F3, SUPT5H, RPH3A, DNAJC27, CCDC12, SMARCA5, AC108449.3,
LOC124905170, EI24, ANKRD39, CDK6, LOC100129734, ENOPH1, BCL7C, COQ8A, VIPAS39, AC009097.4, MPHOSPH9, NPY1R, PNO1, MIS12, AL353771.1, CHRNB4, GAPDH, ENSG00000242001, RPL34-DT, SPSB3, AC114956.1, ENSG00000244627, SMURF2, SREK1, TSC22D1-AS1,
CYP4A43P, DNAJB9, FBXO47, AC022182.1, DST, KCNN1, ALDOA, NMT1, MPC2, ENSG00000271991, MBD5, ZCCHC18, LOC124903852, MIR27A, NYAP1, REEP2, FAAP100, IL23R, AL512357.1, SSR1, ZBED11, KIF26A, WHR1, YEATS2, BCL2L12,
ADGRE5, PCNX2, BMS1, ENSG00000235237, ENSG00000227482, ENSG00000250174, AC127024.4, AC009271.1, DUSP13B, SEPHS2, PRKAR2A-AS1, FOLH1, RN7SL826P, BZW1, AC079411.1, NAMPT, TDRKH, DR1, ENSG00000245750, NEK6, PPP1R14D, RNF181, AC010776.3, EFHD1, EMBP1,
GNA15-DT, ZNF586, ATF7, PPAN-P2RY11, CNPY2, PPCS, ZBP1, ZNF512, SKAP2, BCL2L13, CCDC163, LINS1, PIK3R1, LINC01012, KANSL3, CHPF, PRSS27, TNFSF12-TNFSF13, MIR4527HG, CDX1, NLRP1, MARCHF9, ENSG00000280367, TP53TG5, H2BC4,
MRPS21, POC1B-GALNT4, LINC01806, XXYLT1, RSAD1, DMBT1L1, UBA6-DT, ENSG00000234535, AL356364.1, SUGCT, ZDHHC5, IL21R, EIF2D, NOL9, BLOC1S5, GPR176, SELENOI, FIG4, CNKSR3, ENSG00000247317, SNORD62A, NF2, CISD1, QTGAL, CNBD2,
RPS25P7, PKDCC, NKX6-1, ZNHIT6, RPL9P24, THG1L, LINC03041, TMCC1, EMID1, ICA1L, RPL3P4, ENSG00000244159, FBXL8, NEXMIF, DPH1, CFAP57, UCP2, CEP135, ARHGAP19, C11orf96, GNPDA1, BCL2L14, AC092336.1, DCP1A, PLIN5,
SIPA1L3, CKMT2, KCNH8, STK10, ENSG00000271040, RTTN, KLHL8, TOMM6, USP2-AS1, UBXN10, ZC3H11A, HAUS8, DEDD, NUP35, EFHD2, PNPLA7, CASC20, KMT5A, EVX1, ENSG00000228976, ZNF747-DT, SUPT3H, AP001970.1, SCAI, SOX2-OT,
TUBB3, CYGB, HNRNPUL2-BSCL2, IKBKB, MSI2, HAUS7, TSC22D2, EVA1C, SART3, AP001432.1, MT-ND4L, AF213884.3, LETM1, RCC1, ENSG00000241134, MRPL28, WRNIP1, ENSG00000251450, ASAP3, EBPL, SMPD4, DUS2, NUBPL, BKGD, AADACL3,
AC074032.1, ENSG00000236505, DEPP1, DUSP22, FTSJ1, ANKRD13C, COMMD2, ZSCAN5A-AS1, MIR365BHG, AKR1A1, NLRC5, TRPS1, POLG2, CHCHD5, RREB1, TJP1, AL161756.1, P2RX5, PDE6D, TFAP4, LYN, RNFT2, APOBR, CCNG2, CHST11,
CENPH, RABGAP1L, ZNF575, PRKN, SIPA1L1, PPAN, CCNL1, ZNF706, SNRPD2, MAD2L1BP, LARS1, UQCC3, PEX3, SH3YL1, WASF2, GALC, SF3A3, BTN3A3, HLA-DMA, LINC02525, PAIP2, RASSF8, AC084018.1, CAMK1, CX3CR1,
RNF121, SUGT1, EXOC7, GOSR2, LOC105371734, LOC101926907, IMPA2, DDB2, MTMR7, ENSG00000234206, EDRF1, FBXL19-AS1, RPL8, IQUB, ST3GAL5, GPATCH2L, RNASEH1-DT, GNA13, ENSG00000280959, SERTAD2, BRIP1, ULBP2, RGS5, RRAGA, AC106028.2,
PNPO, KCNA2, KMT2B, CD83, AC100791.2, ENSG00000224078, WDR74, MGAT2, ITPRIP, CETN2, NME1, STX16, FRG1HP, SH3TC1, BTBD10, ENSG00000273658, TSC22D4, ZC3HC1, LOC101928266, CYB5A, RABEP2, STAMBPL1, MYO9A, SLC25A40, MAML3,
IKZF5, DMXL2, AC026471.4, AC009511.1, KDM4A, E2F4, DPF2, PLPBP, GGA3, ZDHHC3, SAE1, AC026803.2, ZBED4, TOMM40L, SPAG5, RPL23AP92, LINC02872, ATP5MC2, REL-DT, LOC102723324, SMIM30, LTAP1, LINC01686, RPL7, SYNE1,
RHEX, ENSG00000268061, CHD4, LINC02763, CFAP36, NXPE3, IPO8, PCDHB9, EIF4G3, ENSG00000255093, POLE, PPARA, RFTN1, RXYLT1, APOL3, CUEDC2, RNU4ATAC, NDUFS4, SIN3A, USP42, UNKL, JPT1, MORN4, SIAE, CD99,
AC018730.1, ENSG00000159216, AC135782.3, ZNF230, CLPTM1, SAP18, TCF12, MYRF, KCNK15, TACO1, ENSG00000105889, NCR3, CORO7, ZEB2, RTN3, DYNC2I1, MIR367, JRKL, AAAS, ARRDC2, EIF2AK3-DT, LRRFIP2, MAP3K4, NLGN2, AC005005.3,
PFDN5, PGAM5, AL160291.1, ENSG00000273066, BOD1L1, PRKAR2A, JMJD4, USP53, TRIM15, UBTD2, LINC00581, IRAG2, PSMA3, AC090772.1, FAM76A, H1-9P, PPP2R2C, TBC1D22A, MIR4645, AC027279.1, RAPGEF6, PPP3CA, SLC1A7, RCHY1, S100PBP,
IGFBP1, AL118522.1, DIDO1, TMEM229B, HUWE1, RN7SL363P, IDI1, VPS11, PTPRQ, SLC25A11, HACD3, LINC01163, RN7SKP54, RAD51B, SBK3, ASB10, ATL1, ERAP2, ATG4C, CHMP3, CERS6, OMA1, RASGEF1B, CDCA3, ZNF726,
TMSB10, EARS2, MAPDA, NKIRAS1, CUL9, IRF2-DT, ADAMTSL4, CEP44, NUCB2, NDFIP2, DPYSL2, HSPA4L, C2orf76, RAD54B, TTC13, PRKCH, CCDC62, RPSA, WDR90, AC083880.1, QARS1, MAP3K3, DYNLRB2, CNDP2, C6orf62,
WSCD1, AEBP2, ENSG00000279152, FAM110A, AC009126.1, ACACB, ERBB3, TSPOAP1, RALY, ENSG00000268804, PARN, RNU6-287P, BBS4, ITGA7, SLC2A1-DT, CTNNB1, TRAF3IP2-AS1, UHRF2, ACSBG2, MYEOV, MTMR10, PIK3CA, APTR, MT-CYB, CLPP,
FEM1B, ASB16-AS1, SF3B1, VPS33B, NOTUM, MED23, AC100797.1, KDM3A, ACTL11P, MIR6853, ENSG00000267487, MYL6B-AS1, VIPR1, C10orf95-AS1, POR, LINC01474, LPXN, AC004771.4, MIR9-1HG, DAAM1, YTHDF3, HDAC6, NNT, VAV1, DZIP1L,
TCP11L2, DERL2, HOPX, NXPH1, FDXACB1, TREX2, SHLD3, FBXO34-AS1, ENSG00000270562, HSPD1, SLC67A1, AC015819.2, RNASEH2B, MRPL55, PCBP1-AS1, LHFPL2, TSPAN17, IFNG-AS1, NABP1, ANKRD6, ATG5, AC092162.2, JUN, DPPA3, FASN,
Z98747.1, ACTR8, CEP95, LINC02331, PHF23, RSAD2, DGAT1, ENSG00000228236, CHRNB1, VDAC2P4, MKLN1, ENSG00000259050, NFS1, SPATA2L, TPST2, TFE3, H3C6, CXCR4, ARHGDIA, ATP6V0D1-DT, CSTB, ZNF621, ENSG00000253125, AP2A1, IL4I1,
PLEKHA7, NLRC3, AC134349.1, UBE2O, APTX, USP28, COXFA4P4, FLJ13224, LPP-AS2, ABCB9, RTN1, ENSG00000279413, CCDC183-AS1, GSTZ1, ENSG00000258017, EMC7, R3HDM2, AMPD2, LCA5, AMPD3, RIMS2, HPGD, AC092435.3, AC099753.1, H4C16,
CLXN, GALNT6, BPGM, NDC80, ENSG00000233716, IL12RB2, ROMO1, CERCAM, STAT2, PFKFB3, ENSG00000186184, HNRNPUL1, LNP1, SNHG3, ENSG00000271307, TMEM204, KRAS, PFKFB2, ACOT12, C9orf85, CCN2, MAK, ITGA2B, MX1, DBNDD2,
SKIC2, NHSL3, MIR150, FANCM, CA9, AL135818.1, LOC124900452, ATG3, TMEM87A, TUBBP6, C17orf100, RNVU1-14, AGO3, AC012313.9, FRG1FP, TRAF1, EMG1-1, ODAD4, TMEM33, MRPL50, PTGES, CTDP1, PPP4R3B-DT, GCLM, CHPF2,
CHMP5, RPL6, ZNF525, STON1-GTF2A1L, PDSS1, TSPAN10, ARL6IP4, P2RY11, MAP3K2, SPIN2B, URB2, AC010857.1, ZNF671, AC125603.1, CLCF1, SF3B6, RNA5SP283, DENND1B, PRR3, METTL17, YIPF6, NOP16, ENSG00000260342, ARID4A, ODF2L,
LLGL2, AIDA, ACAA2, SLC25A51, PHF1, IGF2BP3, ZNF280D, GART, ENSG00000237669, PLOD1, RPS15A, NEURL4, ARL2, ENSG00000272162, LOC105370645, APAF1, C5orf47, ZNF608, RAB7A, SP3, TMF1, UBE2Z, ABRA, EIF2B2, ABCA7,
HLFP1, PACSIN1, LOC101927269, MMS19, CHEK2, TBC1D24, GTF3C3, RPL13AP27, LINC02288, SNX10-AS1, TRBJ1-1, ENSG00000184612, LCT-AS1, HIBCH, CFAP74, HOXB3, ZNF215, RFX3, ATP9B, IPO11, RNPC3, PEPD, LOC100288853, ANKRD28, SCLY,
ENSG00000259080, ENSG00000235159, PLEKHO1, SH2D7, MRPS31P5, METTL26, CRLF2, CAPZA1, IFIT3, LIX1L-AS1, NBPF1, ESS2, NFATC1, ENSG00000259577, TSPAN14, ENSG00000242242, SMG1P1, DTWD1, MLH3, ALDH16A1, CSF1, INTS8, SRRT, FBXL5, LINC01362,
NLK, TRCG1P, PGAP4, TRMT10A, ACO1, LDLRAP1, AP004609.3, FHIP1B, AC092171.4, ENSG00000259513, AC104184.1, EIF4ENIF1, ZNF100, KPNA4, ENSG00000275674, CXCL16, AC103952.1, PLAAT4, GTF2E2, IFT122, KRABD2, PITX3, CEACAM16, CHFR, ADD1,
HMGA1, SPECC1L-ADORA2A, CHCT1, SFMBT1, ENSG00000175779, FBXO46, BANK1, BATF3, PHF3, CGAS, AC114271.1, AC022916.1, MTMR9LP, DOK2, ZFP69B, PRMT5-DT, ERGIC3, KRT80, AC012360.2, CEP250, SNX18, POTEA, KCTD21-AS1, DIPK2A, LPCAT3,
AC064801.1, SCAF11, ENSG00000258623, TARS1, AL355581.1, ZNF221, LINC02231, POLR3B, FMC1-LUC7L2, MT-CO1, GTF2H3, FENDRR, RHOH, BDKRB2, BAP1, TMED1, TNF, FAT1, TLCD1, SAP30, ADK, EBNA1BP2, GCLC, TMEM114, INPP1,
ZNF41, LCEP2, EFHC2, RNASE13, PLEKHM1, SRPK1, AC005520.5, EP400P1, ENSG00000274075, G2E3, HPS1, GALNT16, RPL34, ENSG00000196826, AKNA, ENSG00000230612, ENSG00000259155, AL020997.2, LRRC14, RNF139-DT, AL732314.6, ENSG00000271741, NIPAL2, SDHAF2, AC006213.2,
CACNA2D4, C4orf33, RAB40B, SMARCAD1-DT, NR1H2, CDC40, RNASE6, ZFHX3-AS1, ZNF12, CDCA7L, ATP13A1, ADSL, PLTP, MYO9B, KDM4B, AC010319.3, SERBP1, RAPGEF1, SIPA1L1-AS1, HERC1, AFF1, ERBIN, TNNC2, LSM8, TOR4A,
TUFM, FLVCR1, NGF, CTDNEP1, NBR2, NGLY1, HECTD1, GMFG, NUCB1, ENSG00000263917, CPSF3, TTC38, STAP2, UBR1, ENSG00000259641, GBP4, DKC1, PTP4A2, C5orf63, DPEP2, CSRNP2, SULT1C2, IDH3A, ENO1, MIR4638,
SOX12, STPG4, TMEM169, LINC02777, ENSG00000279259, HOOK3, NCS1, ITGB8-AS1, SMAD3, MARCHF2, LRRIQ3, MPV17, CHIT1, C5orf58, AC026191.1, DNAH3, ZNF292, PELATON, SPOP, ENSG00000261002, ENSG00000261471, C10orf88B, TMEM263-DT, ENSG00000267228, C6orf58,
AL162311.3, IFI35, AC127496.4, HELB, CES2, BBC3, MT-TF, HDAC9, SEPSECS, ENSG00000234663, CCDC91, CNN2, ENSG00000255198, MRPS35, PWP1, IMMT, KLF11, SPDYA, FAM81A, LOC105371083, BROX, DDN-AS1, MCPH1, SH2D2A, MIR141,
ENSG00000256028, RNF168, TAF6L, HCST, DUSP26, CPXM1, RFX8, TBCC, PSMA4, TIMM23B, LOC124900275, RFX2, MRNIP-DT, FYN, ENSG00000267191, TBC1D10B, SMYD4, MRTFA, SH3D19, PDE4D, MYD88, NDUFS8, TECTB, HYI, PIN4,
CFH, TSKU-AS1, SYTL2, AC005614.1, AKT1, ARPIN, SAV1, CARD8, METTL14-DT, ETS1-AS1, BANF1, AC093010.2, RSPH9, ENSG00000240793, JOSD2, FBXO6, NAV2, LINC02758, EML5, AUTS2, PDCD10, AHCY, CLIC1, GSK3B, CHORDC1,
ENSG00000258440, CCDC24, SLC22A4, RBM12, SH3PXD2A-AS1, SMPDL3B, DDX49, ZNF419, AL158151.3, FNTA, LYPD5, AL353811.1, NIFK, ENSG00000237945, DCUN1D4, LOC124901355, SAP30-DT, GYG2, ENSG00000233246, RCN3, DYRK2, FRG1BP, TG, PCGF1, SUN2,
CRTC3, TCAF1, L2HGDH, FPGT-TNNI3K, RN7SK, NIPAL1, NME9, EPS15-AS1, CCDC33, NEIL1, NIN, MIR762HG, ENSG00000277830, SIRT2, GCNT2, NFE2L1, FBXW7, SMAD7, ENSG00000248925, TOGARAM1, C11orf24, CDC45, NOL4L-AS1, PAK6-AS1, S1PR1,
MAP3K5, AC099524.1, MATN1-AS1, ENSG00000275386, UBASH3B, TRAF3IP3, EPM2AIP1, ADGRG3, SLC26A11, ENSG00000227803, DZIP3, FERRY3, MTREX, AP000911.1, ZNF585A, ZBED5-AS1, NEBL, THBS4, AF127577.3, ENSG00000260828, UBE2L5, ALKBH1, ZCWPW2, ZNF582-DT, SHARPIN,
SLC12A6, ZNF423, SNORD3J, KNTC1, ENSG00000282827, LRP2, SYP, FITM2, MBD1, TRMT10C, AKAP11, ARSK, ENSG00000226472, PRKAB1, SGO1, ENSG00000235785, PPP2R2B, MYDGF, EMC9, AC079305.1, PCED1B-AS1, MAP4K4, UTP14A, LGALS1, CD247,
ENSG00000277496, ENSG00000270587, MIR142HG, SDR9C7, TMEM79, WDR89, POLG, POU2F2, STAG1, BIRC2, TIGD6, ENPP4, PPM1B, STARD4, IL18BP, AGAP2, RBL2, AC135050.4, ENSG00000259003, ZNF487, ANKHD1-EIF4EBP3, TOPBP1, ARHGAP31-AS1, MICU2, RIMS4,
ENSG00000145979, TNFSF10, ENSG00000205682, SLC52A3, ARHGEF10, HM13, KMT2D, LOC389602, RFFL, ARMH4, LOC101927344, DSEL-AS1, CDC16, AXIN2, GPR137C, NUDT22, MEF2A, VPS37B, ZSWIM5, ODF2, DGUOK, CCNI2, MT-ND4, CYP4B1, AP005131.2,
RNA5SP27, CDC42EP3, AC078802.1, LINC01016, ANAPC15, MIR3680-2, ZNF311, RHEB, WDR45, LAS1L, PLEC, TSSK6, PLK3, ADAMTS10, ENSG00000181135, PIGB, SCPEP1, CDK13, DVL2, SLC5A12, CDCA7, DERL3, MAP2K2, ZMYM6, AC010336.1,
SGSM2, AC004817.3, ABCA5, MCFD2, TEKTL1, AC099518.6, MORC2, ENSG00000256721, GADD45B, ENSG00000273046, ENSG00000279091, ARPC4, AC004067.1, IFITM2, SOD1, CXCR5, ENSG00000283208, TCF4, AL132857.1, MEP1B, ATF7IP, DPH3, IRF2, SPIRE1, TIMP1,
ZC3H10, RNU5F-3P, RNU6-107P, SH2B1, AF111169.1, CRTC3-AS1, PAXBP1-AS1, PAX6, AL358472.4, MIR4425, DHRS13, FBF1, CENPX, ENSG00000252284, RNF170, BZW1-AS1, LOC100131496, TGFB1, AFG2A, KLF16, NFASC, FLYWCH1, LAYN, OR5J2, MTATP6P10,
TK2, ENSG00000274949, DUSP10, RLBP1, RNF32, ACTR3, ENSG00000183308, PPP6R2, ENSG00000224167, STAT4, ZNF564, LOC124902769, MAGEE2, LOC122526780, AL033528.2, ENSG00000229666, TERF1, MT-TW, RPL32P23, DPY19L1, AC011498.1, ACOT7, CCDC183, PIGC, ENSG00000276528,
HEATR1, ITSN1, C2CD3, COL9A2, EFTUD2, PRORP, HSD3B7, ENSG00000225851, TNFAIP1, ENSG00000279753, SERHL2, HILPDA, SEPTIN9, LINC03015, ITFG1, RB1, CAMK2D, CDCA4P1, SYF2, ENSG00000166848, LY96, CLTCL1, ENTREP3, ENSG00000256514, CDH20,
SNORD35B, H6PD, FBRS, ZNF397, USP6NL, PUS3, EIF4A2, ENSG00000228242, ENSG00000276055, C1D, ANKRD12, PNKD, TUT7, MTCH2, RNU6-309P, PCSK6, TMEM106B, LINC00652, MINDY2, STXBP1, INSR, ENSG00000263345, DMPK, CEP128, PFDN1,
ENSG00000283563, LOC105373496, NUP42, APC, NAT10, IKBKB-DT, RPS20P9, MRPS23, TRAF3IP2, MYO7A, ADTRP, TENT2, NFKBIA, ENSG00000266929, RCBTB2, EGFLAM, ZMYND12, TIPE3, ATOSA, AAMDC, AP5S1, HPF1, MGAT1, TSLIG3C, TPP2,
ENSG00000253618, CARD14, TUBGCP2, GCFC2, FAM110C, SPG21, ZNF232, RIPK3, EMP1, RNU6-993P, NDE1, TUBA4A, OGG1, PLP1, TMPRSS3, EFNB1, HIST2H2AA3, SREK1IP1, PCOLCE, ENSG00000254170, TBC1D15, HEATR5B, PEX26, HIF1AN, SLC27A5,
PER1, LRFN2, DSN1, ENSG00000232370, CCR4, ITPRID1, LINC01497, SDAD1P4, LACTB, ENSG00000273154, UMODL1, AP001267.1, PLAGL1, PJVK, TNIP3, BRPF3, SREBF2, PEAK1, UFD1, DCTN6-DT, PA2G4, ISCA1, SMIM29, CCSER2, BLOC1S6,
GLIPR1, ZNF582, ZNF230-DT, CAV2, ENSG00000203546, RN7SL2, SNRNP27, AC023394.1, FAM32A, ZNF428, ERGIC2, CTLA4, GANC, ABCC13, ATP10D, ZMPSTE24, APOL2, ENSG00000259826, ENSG00000249572, RAB29, PASK, LRRC61, FRMD8, PCMT1, RASIP1,
ABCB8, POLD1, SNORD55, RNA5SP205, HTT, CHD8, PHIP, NME2, HAVCR2, ENSG00000226352, RHBDF2, AC107892.1, H4C6, ELP5, C19orf12, SUPT6H, PABPC1L, RN7SL473P, LOC101927687, P4HB, LINC00926, PGAP1, CATIP, AGAP2-AS1, LPAR4,
H2AC25, ENSG00000211673, MAP2K7, TNFRSF19, PTPN2, ISG15, PHACTR4, CNOT8, ENSG00000258793, ENSG00000196605, LCDR, KDM4C, AC018653.3, ENSG00000275688, GLOD4, ENSG00000253669, ALG3, CCDC57, FOXJ3, CFAP43, ENSG00000227952, NCOA3, ENSG00000279490, CFAP298, FMC1,
ZAR1L, ENSG00000203497, ZNF821, SLFN12, ANP32A, ENSG00000280987, MRGPRX2, TMPRSS4, SLC35B4, OAZ2, OS9, B3GALT9, FNDC3B, DPF1, C9orf43, ERN1, ENSG00000279329, TRAP1, CCT2, ATMIN, MCMBP, GATAD2A, B4GALNT1, SRR, RPL29,
SUV39H1, PEX16, PGGHG, SPTBN1, STX4, TMEM248, SLC34A1, DPYS, ENSG00000279429, RNU6-699P, ENSG00000271611, ENSG00000258325, PCSK6-AS1, MTIF3, ATE1, KRT8, SNTG2, JTB-DT, FCHO2, MYOM2, PPP1R10, FGD6, MAGI3, NECTIN1, CIITA,
TSEN54, RPS4X, METTL25, CDHR3, UBTFL9, RDH13, RNF14, ARID2, PPM1J, KAZALD1, BRWD1, LOC124900375, ALKBH5, CEP57L1, NAGLU, ANXA2R, LOC124907725, COTL1, E2F3, RPL23AP79, NUDCD3, ENSG00000275157, SLC41A3, RSRP1, ZBTB1,
PRELID3BP5, PIGF, MRPS18C, PPP1R15B, EPB41L3, CLP1, CITED4, ENSG00000230515, ITGB1BP1, CPAMD8, MTMR4, CARNMT1, MAP3K1, ATF7-NPFF, ARID1A, MAPK10, NFKB1, MT-TA, METTL9, CLEC4C, GTF2A2, PRR12, CDKN2AIP, LOC102723831, TCEA2,
AOX2P, ENSG00000266824, LCP2, ELMOD3, TOR1B, AC254633.1, ARB2A, CREBRF, KLHL18, ATPSCKMT, PYCARD, E2F8, ENSG00000271022, ETNPPL, POLI, ZNF19, AC009065.1, PTTG1, WDR87, AC015660.3, CRY2, HNRNPDL, IGSF9B, TJP2, ADD3-AS1,
GALNT7, RBM17, GRK6, TFG, C4orf36, CLK3, YAF2, RSF1, AL121944.1, ENSG00000267239, ENSG00000257808, MAP4K1, ZNF746, VWA5A, MAPK8IP1, TARS2, PWWP2A, PTPN23, SLC1A3, PIK3R2, CASP8, ESYT2, PPHLN1, PTPN6, TXNDC17,
ZNF84, PTBP3, WDR1, ENSG00000253720, MGAT5B, AC010976.1, ARHGAP4, ENSG00000283143, CD4, STK11IP, YBEY, SDF2, RBMX, INTS13, OSBPL1A, ENSG00000269026, ENSG00000215368, ATP8A1, HIKESHI, C19orf47, ASCC2, FSAF1, GLRX, OBSCN, RPL5P18,
RPS6KB1, ZFAS1, TPI1, HSD11B1, PRR5L, WDR7, MIR302A, ENSG00000272081, AC012615.1, ASAP1, EIF4A3, PATZ1, PISD, HTATSF1, ENSG00000231550, ENSG00000236269, NDUFA13, CCS, ENSG00000263307, SPI1, ANKRD13A, DCDC2C, GNG2, CHCHD4P5, SRGN,
NBN, NUDT21, PLA2G6, SNTG1, MXI1, IMPDH1, NEDD4L, LINC00293, PEDS1, ERCC6L2-AS1, PARP12, SFT2D3, ANKRD54, NORAD, LETR1, AC009812.1, SEC14L1, TCL1A, RNU11, ETHE1, STIM1, RPP25L, TLE6, PRR11, CTSC,
APPL1, OR10G7, RUVBL2, GRPEL2, GSTM3, STAP1, THBS3-AS1, WDR81, PRR5, ATP2C1, NUDT19, SRSF2, ENSG00000255672, RARA, CRYBB2P1, Metazoa_SRP, DUOX2, AC068726.1, CETN3-AS1, TAF1B, SPINT2, SMARCC1, ITGAX, VDAC1, SLC16A5,
C1QTNF7, GAPDHP34, ENSG00000263798, ENSG00000279095, ENSG00000228704, SH2D3A, MIPEP, SNX25, RNU6-1322P, IL23A, ZBTB21, PLAT, SYS1-DBNDD2, CUTA, JUNB, MYL11, COG3, AGO2, ENSG00000259060, RARS1, TRIM36, PDZD2, GBA1LP, TRAPPC12, KIAA0319L
